# nuclear outer membrane

Organism: Saccharomyces cerevisiae S288C
Source: Gene Ontology annotations
Aspect: cellular component
Evidence codes: EXP inferred from experiment; IBA biological aspect of ancestor; IDA direct assay; IEA electronic annotation; ISM sequence model; NAS non-traceable author statement

The outer, i.e. cytoplasm-facing, lipid bilayer of the nuclear envelope; continuous with the endoplasmic reticulum of the cell and sometimes studded with ribosomes.

Genes annotated directly (13):
- ATG39 (Atg39p): located in, IDA PMID:35061008
- BRR6 (Brr6p): is active in, IDA PMID:29439116
- CSM4 (Csm4p): located in, IDA PMID:32059771
- HMX1 (Hmx1p): located in, IDA PMID:21081499
- KAR5 (Kar5p): is active in, IBA
- MPS2 (Mps2p): located in, IDA PMID:32059771
- NVJ1 (Nvj1p): located in, EXP PMID:10888680; EXP PMID:15367582; EXP PMID:16912077; NAS PMID:18694438; 1 more
- POM33 (nucleoporin POM33): located in, ISM PMID:20498018
- POM34 (Pom34p): is active in, IBA | located in, IDA PMID:16361228
- PRM3 (pheromone-regulated protein PRM3): located in, IEA
- SWH1 (oxysterol-binding protein related protein SWH1): located in, EXP PMID:11408574; EXP PMID:12727870; EXP PMID:15367582; EXP PMID:25420878; 1 more
- VAC8 (protein anchor VAC8): located in, NAS PMID:18694438
- VPS13 (membrane morphogenesis protein VPS13): located in, EXP PMID:26370498; EXP PMID:27280386; EXP PMID:30018089; IEA

Complexes and other annotated entities (1):
- NVJ1-VAC8 nucleus-vacuole junction complex: located in, NAS PMID:18694438

Identifier: GO:0005640
Synonyms: nucleus outer envelope; perinuclear membrane
Parent terms: is a nuclear membrane; is a organelle outer membrane; part of nuclear outer membrane-endoplasmic reticulum membrane network
